Organism: Mus musculus
Source: MSigDB 2026.2.Mm, GO biological process

Members (68):
Abcb6, Abcb7, Abcc5, Arhgap1, Atp7a, B2m, Cltc, Dnm2, Flvcr1, Flvcr2, Ftdc1, Ftdc2, Fth1, Fthl17a, Fthl17b, Fthl17c, Fthl17e, Fthl17f, Ftl1, Ftmt, Fxn, Hamp, Hamp2, Heph, Hfe,
Hif1a, Hpx, Hsd3b2, Hsd3b3, Hsd3b6, Ifng, Inhca, Iscu, Lcn2, Lmtk2, Ltf, Mcoln1, Mcoln2, Meltf, Mmgt1, Myo1b, Nectin1, Nos1, Pgrmc2, Rab11b, Rep15, Scara5, Sfxn1, Slc11a1, Slc11a2,
Slc22a17, Slc25a28, Slc25a37, Slc39a14, Slc39a8, Slc40a1, Slc41a2, Slc46a1, Slc48a1, Slco2b1, Snx3, Steap2, Steap3, Steap4, Tfr2, Tfrc, Timd2, Trf

Gene list: GOBP_IRON_ION_TRANSPORT
iron ion transport
Exact source: GO:0006826
